citrate synthase activity
Arabidopsis thaliana, Gene Ontology annotations

Catalysis of the reaction: acetyl-CoA + H2O + oxaloacetate = citrate + CoA.

Identifier: GO:0036440
Synonyms: citrate (Re)-synthase activity; citrate (Si)-synthase activity
Parent terms: is a acyltransferase activity, acyl groups converted into alkyl on transfer
Aspect: molecular function
Evidence codes: IBA biological aspect of ancestor; IDA direct assay; IEA electronic annotation

Genes annotated directly (1):
- ATCS (Citrate synthase family protein): enables, IDA PMID:10427772; IEA; IBA

Genes annotated directly: enables, IEA; IBA (4):
CSY5, CSY3, CSY1, CSY2
